Organism: Canis lupus familiaris
Source: Gene Ontology annotations
Aspect: biological process
Evidence codes: IEA electronic annotation

Genes annotated directly (1):
- RAB10 (RAB10, member RAS oncogene family): involved in, IEA

GO term: establishment of protein localization to endoplasmic reticulum membrane
The directed movement of a protein to a specific location in the endoplasmic reticulum membrane.
Identifier: GO:0097051
Synonyms: establishment of protein localisation in endoplasmic reticulum membrane; establishment of protein localization in endoplasmic reticulum membrane
Parent terms: is a establishment of protein localization to endoplasmic reticulum; is a establishment of protein localization to membrane
